mitotic cytokinetic process
Drosophila melanogaster, Gene Ontology annotations

Any cytokinetic process that is involved in mitotic cell cycle.

Identifier: GO:1902410
Parent terms: is a cytokinetic process; is a mitotic cell cycle process; part of mitotic cytokinesis
Child terms with annotated genes: midbody abscission (4); assembly of actomyosin apparatus involved in mitotic cytokinesis (3); mitotic cytokinesis, division site positioning (4); mitotic cleavage furrow ingression (3)
Aspect: biological process
Evidence codes: IBA biological aspect of ancestor

Genes annotated directly (1):
- Cnb (Centrobin): involved in, IBA

Further genes annotated to more specific terms (13):
shi, CG6051, CycB, aurB, Rho1, CG3632, cyst, AP-2alpha, Arf1, Asap, Pkn, pbl, Rok
